Organism: Caenorhabditis elegans
Source: WormEnrichr library GO Biological Process 2018
Set type: genes annotated to a Gene Ontology biological process

Genes (96):
- AC3.5 (Aminopeptidase;Aminopeptidase-like protein AC3.5)
- anp-1 (Aminopeptidase)
- aph-1 (Gamma-secretase subunit aph-1)
- aph-2 (Nicastrin)
- app-1 (Xaa-Pro aminopeptidase app-1)
- asp-1 (Aspartic protease 1)
- asp-2 (Peptidase A1 domain-containing protein)
- asp-3 (Aspartic protease 3)
- asp-4 (Aspartic protease 4)
- asp-5 (Peptidase A1 domain-containing protein)
- asp-6 (Aspartic protease 6)
- asp-7 (Peptidase A1 domain-containing protein)
- asp-8 (Peptidase A1 domain-containing protein)
- asp-9 (Peptidase A1 domain-containing protein)
- atg-4.1 (Cysteine protease atg-4.1)
- atg-4.2 (Cysteine protease atg-4.2)
- C26B9.5 (Serine protease K12H4.7)
- C32B5.7 (Peptidase C1A papain C-terminal domain-containing protein)
- ccpp-6 (Cytosolic carboxypeptidase 6)
- ced-9 (Apoptosis regulator ced-9)
- clp-1 (Calpain clp-1)
- clp-3 (Calpain catalytic domain-containing protein)
- clp-4 (Calpain clp-4)
- clp-6 (Calpain catalytic domain-containing protein)
- clp-7 (Calpain catalytic domain-containing protein)
- cpd-1 (Peptidase M14 domain-containing protein)
- cpd-2 (Peptidase M14 domain-containing protein)
- cpl-1 (Cathepsin L-like)
- cpr-1 (Gut-specific cysteine proteinase)
- cpr-2 (Peptidase C1A papain C-terminal domain-containing protein)
- cpr-3 (Cathepsin B-like cysteine proteinase 3)
- cpr-4 (Cathepsin B-like cysteine proteinase 4)
- cpr-5 (Cathepsin B-like cysteine proteinase 5)
- cpr-6 (Cathepsin B-like cysteine proteinase 6)
- cpr-8 (Peptidase C1A papain C-terminal domain-containing protein)
- cpr-9 (Peptidase C1A papain C-terminal domain-containing protein)
- cpz-1 (Cathepsin Z-1)
- cpz-2 (cathepsin X)
- csp-1 (Caspase A subunit p16)
- ctsa-1.1 (Serine carboxypeptidase ctsa-1.1)
- ctsa-1.2 (Serine carboxypeptidase ctsa-1.2)
- ctsa-2 (Carboxypeptidase)
- ctsa-3.1 (Serine carboxypeptidase ctsa-3.1)
- ctsa-4.1 (Serine carboxypeptidase ctsa-4.1)
- D2030.2 (ATP-dependent Clp protease ATP-binding subunit clpX-like, mitochondrial)
- eelo-2 (Peptidase M3A/M3B catalytic domain-containing protein)
- egl-21 (Carboxypeptidase E)
- F02D8.4 (Peptidase M14 domain-containing protein)
- F15D4.4 (Peptidase C1A papain C-terminal domain-containing protein)
- F28E10.5 (pseudo)
- F44E7.4 (Insulin-degrading enzyme)
- F49B2.6 (Aminopeptidase)
- gcp-2.1 (Glutamate carboxypeptidase 2 homolog)
- imp-1 (IntraMembrane Protease (IMPAS) family)
- imp-2 (Intramembrane protease 2)
- imp-3 (IntraMembrane Protease (IMPAS) family)
- K07A3.3 (ATP-dependent Clp protease ATP-binding subunit clpX-like, mitochondrial)
- K12H4.7 (Putative serine protease K12H4.7)
- lat-1 (Latrophilin-like protein 1)
- lat-2 (Latrophilin-like protein LAT-2)
- lgmn-1 (legumain)
- lonp-2 (Lon protease homolog 2, peroxisomal)
- map-2 (Methionine aminopeptidase 2)
- mppb-1 (Mitochondrial-processing peptidase subunit beta)
- pam-1 (Puromycin-sensitive aminopeptidase)
- pcp-1 (Putative serine protease pcp-1)
- pcp-2 (Peptidase S28)
- pcp-3 (Peptidase S28)
- pcp-4 (Prolyl Carboxy Peptidase like)
- pcp-5 (Prolyl carboxy peptidase like protein 5)
- R03G8.4 (pseudo)
- R03G8.6 (Aminopeptidase)
- R07E3.1 (Papain family cysteine protease;Pept_C1 domain-containing protein)
- R09F10.1 (Papain family cysteine protease)
- R13H4.6 (Lon proteolytic domain-containing protein)
- sep-1 (Separin homolog sep-1)
- suro-1 (Putative carboxypeptidase suro-1)
- T06A4.1 (Peptidase M14 domain-containing protein;Zinc carboxypeptidase A 1)
- T06A4.3 (Peptidase M14 domain-containing protein;ShKT domain-containing protein)
- T12E12.6 (Peptidase_M1 domain-containing protein)
- T16G12.1 (Putative aminopeptidase-2)
- tag-329 (Cysteine proteinase)
- tra-3 (Calpain-5)
- unc-71 (Disintegrin and metalloproteinase domain-containing protein unc-71)
- W01A8.6 (Peptidase M14 domain-containing protein)
- W07B8.4 (Peptidase C1A papain C-terminal domain-containing protein)
- Y113G7B.15 (Pept_C1 domain-containing protein)
- Y42A5A.1 (Aminopeptidase)
- Y53F4B.20 (Aminopeptidase)
- Y59C2A.1 (Peptidase M14 domain-containing protein)
- Y65B4A.2 (Peptidase C1A papain C-terminal domain-containing protein)
- Y67D8C.9 (Aminopeptidase)
- Y70C5C.1 (Insulin-degrading enzyme)
- Y71H2AM.25 (Peptidase C1A papain C-terminal domain-containing protein)
- Y71H2AR.2 (Peptidase C1A papain C-terminal domain-containing protein)
- ZC434.9 (ShKT domain-containing protein)

Gene list: proteolysis (GO:0006508)
